Organism: Homo sapiens
Source: ChEA3 tissue library, innate immunity
Content: genes co-expressed with the factor in samples of this tissue

Co-expressed genes (300):
CTD-3131K8.1, RPL29P7, ESX1, AC087650.1, RP3-507I15.1, RP11-307O1.1, BAAT, H3P44, RPL3P12, RP11-701I24.1, RP5-966M1.7, BEST2, RPSAP69, NPM1P38, RBM46, LGR5, OR4D2, ASPRV1, SCGB2B2, ATF4P4, RP11-289K10.1, CTB-47B8.1, ANKRD26P1, AC006026.1, RP11-313I2.7,
TRIM64, AC022210.2, RP11-54O7.10, COX11P1, OIT3, UCP1, RPL35AP15, GHC-602D8.2, OLFM5P, KRT8P11, KRT18P17, H3C9P, IRS4, AC017104.4, ZKSCAN8P2, RPL5P14, NPIPB7, TP53TG3D, RP11-302I18.1, PCDHA13, AP000648.6, TEKT1, OR2L13, HOXC13, MAGEA6,
IL31, SOST, HSFY3P, RP11-510I21.1, NCOR1P2, BTF3P14, RP11-618K16.4, RPS10P21, RP11-30K9.7, PHB2P1, CTD-2554C21.1, AC010894.4, CTD-2530H12.5, AC079781.7, ATP5MC2P4, AC079834.1, RP11-267M23.6, RPL7P36, RP11-170L3.5, AC005229.7, RP4-717I23.2, RPS2P1, RP11-693J15.3, RP3-466I7.1, RP11-300D11.3,
TRBV12-5, CTC-512J14.1, GAPDHP19, RP11-45P15.2, HNRNPCP1, AC093142.2, RP11-529G21.3, RP11-546M4.1, RP3-334F4.2, TM4SF5, OR2T35, POU1F1, ZNF77, RPL36AP29, MYH2, DNAJA1P6, RP11-358N4.6, PLA2G12B, COX17P1, EEF1B2P5, RP11-156F23.2, RP11-301A5.2, AC079354.6, EIF3KP2, RP11-448N11.2,
IGHV1OR15-3, RP11-366M4.17, AC005758.1, RPL23AP83, RPL23AP80, RP11-346C16.1, RP11-445P17.5, CTD-2282P23.1, RP11-676F20.2, RP11-321A17.3, RP1-15D7.1, EVPLL, TRAV35, GRTP1, TOMM22P5, RP11-458F8.3, RPL35AP19, RP11-368M16.9, RPL23AP15, RP11-108B14.4, RP11-240B13.2, IGLVI-70, AC008280.3, RPL7P8, AC084290.2,
RP11-420H19.3, GRIN2C, RP11-851M3.1, TRBV7-6, CTD-2339M3.1, RPLP0P7, EIF4A2P4, RPL9P5, TMSB10P2, RPS10P27, BSPH1, MYL6P1, AC009474.2, RP11-297B17.2, H3C4, RPS24P18, RPL37P1, CTD-2375G15.1, AQP10, RP11-77O7.1, RPS26P13, RP11-793K1.1, IFITM4P, RP11-475E11.2, SLC5A5,
AC016691.2, RP11-555K12.2, GPRC5C, RPSAP24, RP11-613M5.1, METTL21C, RP11-364M6.1, RPS15AP11, RP11-413E6.11, RP1-140J1.4, CTA-242H14.1, AC108479.2, PCDH19, RPS23P10, RP13-926M18.1, RPL11P5, AC079922.2, GOT2P3, RPS15AP12, AC024082.4, RPL36AP39, RP11-451M19.2, AC023449.2, RP11-497K15.1, RP11-259F16.3,
AC007969.4, BHLHA15, RPL23AP51, CTA-440B3.1, RPS12P2, WASHC2A, ATP6V0E1P2, TRBV13, NME2P1, RPS18P1, RPS15AP5, RPL31P1, RP11-11C20.1, AL356585.1, AL356585.2, CDY18P, RP11-407N17.2, TTC41P, AC004383.3, MORF4L1P4, SLC25A6P2, OVOL3, KRTAP3-1, SPDYE19P, RP4-575N6.2,
TPRX2, TLX2, DEFB124, CTC-550B14.1, RP1-102G20.4, CTB-134H23.2, RPL21P42, SNAPC1, MYH1, TRBV7-8, RPL23AP95, LSM3P3, RP11-863K10.4, SLC2A7, OR4D1, RP11-591L14.1, RP11-191A15.1, RP11-255I10.1, DUX4L32, UGT2B10, AC022153.1, CTD-3105H18.5, RPSAP44, RP11-415K20.1, FNDC7,
CTC-499B15.1, RPL5P28, OR52V1P, RP13-235E23.1, GAL3ST1, OR8G1, RPSAP7, LRRC34P2, RP11-320J16.1, SEPTIN7P4, RP11-365F18.1, CIR1P3, IGLV1-62, RPL30P13, GHRHR, RPL7AP6, DUX4L47, RP5-882O7.4, WASHC2C, GET4, AC024937.4, TJP3, RP11-402G3.6, AC005189.6, OR2T34,
CTA-292E10.7, UGT2B11, AMPD1, RPS10P20, RPL37AP1, RP11-460N20.3, KRT43P, AC226150.3, HSPA8P15, PRKAR1AP1, TTLL2, RBPJP5, TRIM64EP, RP11-162A12.3, RBPJP7, RPSAP66, CTD-2015H6.2, NIFKP1, RPS27AP2, HMGB3P1, RP11-254A17.1, TRIM75, RP11-77P16.1, AC074117.13, SSXP10,
BANF1P2, CTD-2290C23.1, RPS8P10, RP11-543B16.1, SLC5A4, MRPS31P2, RP11-220I1.4, AC004453.8, PDZD2, AC008155.1, ETF1P1, PRPH2, RPL5P24, IGLV3-24, RP11-471B18.1, RP11-96L14.7, AC018463.5, RP11-537E18.1, TRIM60P14, TNFRSF10D, DBF4P1, RBM8B, LSP1P1, GRK1, RPL37AP8

Transcription factor: TPRX1 (tetrapeptide repeat homeobox 1)
